# X-Linked Scapuloperoneal Muscular Dystrophy

Organism: Rattus norvegicus
Source: Rat Genome Database disease ontology annotations
Evidence codes: ISO sequence orthology

Genes annotated directly (1):
- Fhl1 (four and a half LIM domains 1): ISO from CTD; ISO from OMIM; ISO from ClinVar PMID:18179888; 1 more

Identifier: DOID:9001526
Synonyms: Scapuloperoneal Myopathy, FHL1-Related; SPM; X-Linked Dominant Scapuloperoneal Myopathy; X-linked scapuloperoneal syndrome; X-linked SPMD
Parent terms: is a scapuloperoneal myopathy
